O-methyltransferase activity
Sus scrofa, Gene Ontology annotations

Catalysis of the transfer of a methyl group to the oxygen atom of an acceptor molecule.

Identifier: GO:0008171
Parent terms: is a methyltransferase activity
Child terms with annotated genes: methyltransferase cap1 activity (2); carboxyl-O-methyltransferase activity (11); catechol O-methyltransferase activity (2); acetylserotonin O-methyltransferase activity (1); 3-demethylubiquinol 3-O-methyltransferase activity (1); RNA 2'-O-methyltransferase activity (6); methyltransferase cap2 activity (1)
Aspect: molecular function
Evidence codes: IBA biological aspect of ancestor; IEA electronic annotation

Genes annotated directly (2):
- BCDIN3D (BCDIN3 domain containing RNA methyltransferase): enables, IBA; IEA
- HENMT1 (HEN methyltransferase 1): enables, IEA; IBA

Genes annotated directly: enables, IEA (8):
- COMT (catechol-O-methyltransferase)
- MEPCE (methylphosphate capping enzyme)
- CMTR2 (cap methyltransferase 2)
- LOC110258194 (acetylserotonin O-methyltransferase)
- COMTD1 (catechol-O-methyltransferase domain containing 1)
- ASMTL (acetylserotonin O-methyltransferase like)
- CMTR1 (cap methyltransferase 1)
- TOMT (transmembrane O-methyltransferase)

Further genes annotated to more specific terms (16):
COQ3, DCPH1, FBLL1, FTSJ3, ICMT, LOC100520426, LOC100625764, LOC100626661, LOC100739557, LOC110255302, LOC110255326, MRM2, MRM3, PCMT1, PCMTD1, PCMTD2
